microRNA set: digestion (GO:0007586)
Species: Mus musculus
Database: miEAA, GO Annotations indirect mature

microRNAs (6):
mmu-miR-139-5p, mmu-miR-142a-3p, mmu-miR-3471, mmu-miR-3961, mmu-miR-5112, mmu-miR-582-3p
